Organism: Mus musculus
Source: Mouse Genome Informatics, Mammalian Phenotype annotations of single-gene genotypes

Genes whose perturbation gives this phenotype (9):
- Ilk (integrin linked kinase): Ilk<tm9.1Ref>/Ilk<tm9.1Ref> PMID:19829382
- Lrp4 (low density lipoprotein receptor-related protein 4): Lrp4<tm2Her>/Lrp4<tm2Her> PMID:20454682
- Gfra1 (glial cell line derived neurotrophic factor family receptor alpha 1): Gfra1<tm1Jmi>/Gfra1<tm1Jmi> PMID:9728913
- Gdnf (glial cell line derived neurotrophic factor): Gdnf<tm1Bbd>/Gdnf<tm1Bbd> PMID:8657306; Gdnf<tm2Bbd>/Gdnf<tm2Bbd> PMID:8657306
- Ctnnbip1 (catenin beta interacting protein 1): Ctnnbip1<tm1Taki>/Ctnnbip1<tm1Taki> PMID:17803964
- Itga8 (integrin alpha 8): Itga8<tm1Lfr>/Itga8<tm1Lfr> PMID:10742111
- Sall1 (spalt like transcription factor 1): Sall1<tm1Ryn>/Sall1<tm1Ryn> PMID:11688560; Sall1<tm2Ryn>/Sall1<tm2Ryn> PMID:11688560
- Ret (ret proto-oncogene): Ret<tm1Cos>/Ret<tm1Cos> PMID:8674430
- Grem1 (gremlin 1, DAN family BMP antagonist): Grem1<tm1Azun>/Grem1<tm1Azun> PMID:15201225

Phenotype: abnormal ureteric bud invasion
any anomaly in the process in which the ureteric bud grows into the metanephric mesenchyme, and contributes to the formation of the metanephros
Identifier: MP:0010983
Parent terms: is a abnormal ureteric bud elongation
